# positive regulation of mitochondrial membrane potential (GO:0010918)

Organism: Homo sapiens
Source: miEAA, GO Annotations indirect mature

microRNAs (114):
- hsa-miR-19a-3p
- hsa-miR-6866-3p
- hsa-miR-4735-3p
- hsa-miR-199a-3p
- hsa-miR-185-5p
- hsa-miR-361-3p
- hsa-miR-34a-5p
- hsa-miR-637
- hsa-miR-4772-5p
- hsa-miR-4517
- hsa-miR-184
- hsa-miR-495-3p
- hsa-miR-6873-3p
- hsa-miR-222-3p
- hsa-miR-10b-5p
- hsa-miR-302d-3p
- hsa-miR-365a-3p
- hsa-miR-100-5p
- hsa-miR-877-3p
- hsa-miR-422a
- hsa-miR-192-3p
- hsa-miR-382-3p
- hsa-miR-148a-5p
- hsa-miR-451a
- hsa-miR-6503-3p
- hsa-miR-496
- hsa-miR-126-3p
- hsa-miR-361-5p
- hsa-miR-206
- hsa-miR-4753-5p
- hsa-miR-149-3p
- hsa-miR-4768-3p
- hsa-miR-22-3p
- hsa-miR-296-3p
- hsa-miR-6817-3p
- hsa-miR-518c-5p
- hsa-miR-92b-5p
- hsa-miR-494-3p
- hsa-miR-7845-5p
- hsa-miR-6824-3p
- hsa-miR-143-3p
- hsa-miR-99a-5p
- hsa-miR-125a-5p
- hsa-miR-151a-5p
- hsa-miR-374b-5p
- hsa-miR-4638-3p
- hsa-miR-203a-3p
- hsa-miR-6764-3p
- hsa-miR-196b-5p
- hsa-miR-378i
- hsa-miR-2861
- hsa-miR-151b
- hsa-miR-192-5p
- hsa-miR-1301-3p
- hsa-let-7g-5p
- hsa-miR-133b
- hsa-miR-378h
- hsa-miR-18a-5p
- hsa-miR-3125
- hsa-miR-378d
- hsa-miR-3191-5p
- hsa-miR-744-5p
- hsa-miR-378b
- hsa-miR-196a-5p
- hsa-miR-185-3p
- hsa-miR-29b-3p
- hsa-miR-138-5p
- hsa-miR-137-3p
- hsa-miR-125b-5p
- hsa-miR-6859-5p
- hsa-miR-365b-3p
- hsa-miR-4689
- hsa-let-7b-5p
- hsa-miR-188-5p
- hsa-miR-4742-3p
- hsa-miR-27a-5p
- hsa-miR-193b-3p
- hsa-miR-654-3p
- hsa-miR-423-3p
- hsa-miR-4757-3p
- hsa-miR-4433a-3p
- hsa-miR-3185
- hsa-miR-409-3p
- hsa-miR-3678-5p
- hsa-miR-18b-5p
- hsa-miR-6768-3p
- hsa-miR-3916
- hsa-miR-124-3p
- hsa-miR-935
- hsa-miR-625-3p
- hsa-miR-1296-5p
- hsa-miR-340-5p
- hsa-miR-181b-5p
- hsa-miR-105-5p
- hsa-miR-302b-3p
- hsa-miR-29a-3p
- hsa-miR-7110-3p
- hsa-miR-330-5p
- hsa-miR-149-5p
- hsa-miR-26b-5p
- hsa-miR-155-5p
- hsa-miR-302a-3p
- hsa-miR-21-5p
- hsa-miR-378f
- hsa-miR-378e
- hsa-miR-612
- hsa-miR-29c-3p
- hsa-miR-383-5p
- hsa-miR-378a-3p
- hsa-miR-542-3p
- hsa-miR-378c
- hsa-miR-302c-3p
- hsa-miR-326
- hsa-miR-708-5p
